Organism: Homo sapiens
Source: Harmonizome dataset Pathway Commons Protein-Protein Interactions
Set type: interacting protein
Association: protein-protein associations from low-throughput or high-throughput protein-protein interaction data
Measurement: association by data aggregation

Genes (17):
ARAF, BRAF, GRAP, GRAP2, GRB2, NCK1, NCK2, RAF1, RASA1, RASA2, RASA4, RASA4B, SHC1, SHC2, SHC3, SOS1, SOS2

Gene set: RERG
RAS-like, estrogen-regulated, growth inhibitor. RERG, a member of the RAS superfamily of GTPases, inhibits cell proliferation and tumor formation (Finlin et al., 2001 [PubMed 11533059]).[supplied by OMIM, Mar 2009] (NCBI Entrez Gene Database, 85004)
Link: http://www.ncbi.nlm.nih.gov/gene/85004
